mmu-miR-290a-5p
Mus musculus, DIANA-TarBase v9

Targets supported by HITS-CLIP (1):
- Ints6 (integrator complex subunit 6)

Targets supported by Microarrays (10):
- Baiap2l1 (BAI1-associated protein 2-like 1)
- Ca12 (carbonic anhydrase 12)
- Gpnmb (glycoprotein (transmembrane) nmb)
- Gzmd (granzyme D)
- Gzme (granzyme E)
- Mcpt1 (mast cell protease 1)
- Plekhh2 (pleckstrin homology, MyTH4 and FERM domain containing H2)
- Prr9 (proline rich 9)
- Sdr39u1 (short chain dehydrogenase/reductase family 39U, member 1)
- Slc25a43 (solute carrier family 25, member 43)

Targets supported by Western Blot, qPCR (1):
Arid4b
